# Very low visual acuity

Organism: Homo sapiens
Source: Human Phenotype Ontology gene annotations

A reduction in visual acuity with best corrected visual acuity between 1.40 (20/500) and 1.89 logMAR (up to roughly 20/1590).

Genes with this phenotype in their diseases (6):
- COL8A2 (collagen type VIII alpha 2 chain): Posterior polymorphous corneal dystrophy (ORPHA:98973, occasional)
- GRHL2 (grainyhead like transcription factor 2): Posterior polymorphous corneal dystrophy (ORPHA:98973, occasional)
- OVOL2 (ovo like zinc finger 2): Posterior polymorphous corneal dystrophy (ORPHA:98973, occasional)
- ZEB1 (zinc finger E-box binding homeobox 1): Posterior polymorphous corneal dystrophy (ORPHA:98973, occasional)
- RPGRIP1 (RPGR interacting protein 1): cone-rod dystrophy 13 (OMIM:608194, 4/16); Leber congenital amaurosis 6 (OMIM:613826, 35/39)
- VSX1 (visual system homeobox 1): Posterior polymorphous corneal dystrophy (ORPHA:98973, occasional)

Identifier: HP:0032122
Parent terms: is a Reduced visual acuity
